# resistance to chemicals: increased (fenpropimorph)

Organism: Saccharomyces cerevisiae S288C
Source: Saccharomyces Genome Database phenotype annotations

Genes whose perturbation gives this phenotype (231):
- AIR1: null, systematic mutation set PMID:21179023
- AKR2: null, systematic mutation set PMID:21179023
- ALG5: null, systematic mutation set PMID:21179023
- ALG6: null, systematic mutation set PMID:21179023
- APC9: null, systematic mutation set PMID:21179023
- APL6: null, systematic mutation set PMID:21179023
- ARL1: null, systematic mutation set PMID:21179023
- ARL3: null, systematic mutation set PMID:21179023
- ARV1: null, systematic mutation set PMID:21179023
- AVO2: null, systematic mutation set PMID:21179023
- BDF2: null, systematic mutation set PMID:21179023
- BNI4: null, systematic mutation set PMID:21179023
- BRE1: null, systematic mutation set PMID:21179023
- BRE2: null, systematic mutation set PMID:21179023
- BRE5: null, systematic mutation set PMID:21179023
- BUB2 (Bub2p): null, systematic mutation set PMID:21179023
- BUD27: null, systematic mutation set PMID:21179023
- BUG1: null, systematic mutation set PMID:21179023
- BUL1: null, systematic mutation set PMID:21179023
- CAF40: null, systematic mutation set PMID:21179023
- CBT1: null, systematic mutation set PMID:21179023
- CDC73: null, systematic mutation set PMID:21179023
- CHD1: null, systematic mutation set PMID:21179023
- CHL1: null, systematic mutation set PMID:21179023
- CHS5: null, systematic mutation set PMID:21179023
- CHS6: null, systematic mutation set PMID:21179023
- CIN1: null, systematic mutation set PMID:21179023
- CKA2: null, systematic mutation set PMID:21179023
- CKI1: null, systematic mutation set PMID:21179023
- CLB6: null, systematic mutation set PMID:21179023
- CLN1: null, systematic mutation set PMID:21179023
- COG5: null, systematic mutation set PMID:21179023
- COG8 (Golgi transport complex subunit COG8): null, systematic mutation set PMID:21179023
- CRZ1: null, systematic mutation set PMID:21179023
- CSG2: null, systematic mutation set PMID:21179023
- CTF18: null, systematic mutation set PMID:21179023
- CTK1: null, systematic mutation set PMID:21179023
- CUE1: null, systematic mutation set PMID:21179023
- CWC21 (U2-type spliceosomal complex subunit CWC21): null, systematic mutation set PMID:21179023
- CWH41: null, systematic mutation set PMID:21179023
- DDC1: null, systematic mutation set PMID:21179023
- DEG1: null, systematic mutation set PMID:21179023
- DOA1: null, systematic mutation set PMID:21179023
- EAF1: null, systematic mutation set PMID:21179023
- ELF1: null, systematic mutation set PMID:21179023
- ELO2 (fatty acid elongase ELO2): null, systematic mutation set PMID:21179023
- ELO3: null, systematic mutation set PMID:21179023
- ENT5: null, systematic mutation set PMID:21179023
- EOS1: null, systematic mutation set PMID:21179023
- ERD1: null, systematic mutation set PMID:21179023
- ERG2: null, systematic mutation set PMID:21179023
- ERG24: unspecified, classical genetics, increase in the ED50 of fenpropimorph relative to the wt strain PMID:41034419
- ERG6: null, systematic mutation set PMID:21179023
- ESC8: null, systematic mutation set PMID:21179023
- FAR1: null, systematic mutation set PMID:21179023
- FAR10: null, systematic mutation set PMID:21179023
- FAR3: null, systematic mutation set PMID:21179023
- FAR8: null, systematic mutation set PMID:21179023
- FAT1: null, systematic mutation set PMID:21179023
- GAL11: null, systematic mutation set PMID:21179023
- GAL4: null, systematic mutation set PMID:21179023
- GBP2: null, systematic mutation set PMID:21179023
- GCR2: null, systematic mutation set PMID:21179023
- GCS1: null, systematic mutation set PMID:21179023
- GET1: null, systematic mutation set PMID:21179023
- GIM5: null, systematic mutation set PMID:21179023
- GTA1 (Gta1p): null, systematic mutation set PMID:21179023
- GUP1: null, systematic mutation set PMID:21179023
- HAL1: null, systematic mutation set PMID:21179023
- HAP2: null, homozygous diploid PMID:20041210
- HAP5: null, homozygous diploid PMID:20041210; null, systematic mutation set PMID:21179023
- HHT2: null, systematic mutation set PMID:21179023
- HIR2: null, systematic mutation set PMID:21179023
- HLJ1: null, systematic mutation set PMID:21179023
- HOG1 (mitogen-activated protein kinase HOG1): null, systematic mutation set PMID:21179023
- HOM3 (aspartate kinase): null, systematic mutation set PMID:21179023
- HRD1: null, systematic mutation set PMID:21179023
- HSE1: null, systematic mutation set PMID:21179023
- HSM3 (Hsm3p): null, systematic mutation set PMID:21179023
- HSP42: null, systematic mutation set PMID:21179023
- HST4 (NAD-dependent histone deacetylase HST4): null, systematic mutation set PMID:21179023
- HXK1: null, systematic mutation set PMID:21179023
- INP53: null, systematic mutation set PMID:21179023
- INP54: null, systematic mutation set PMID:21179023
- IPK1: null, systematic mutation set PMID:21179023
- IRA2: null, systematic mutation set PMID:21179023
- IRC3: null, systematic mutation set PMID:21179023
- IRE1: null, systematic mutation set PMID:21179023
- ISW1: null, systematic mutation set PMID:21179023
- ISW2 (DNA translocase): null, systematic mutation set PMID:21179023
- KSP1: null, systematic mutation set PMID:21179023
- LAS21: null, systematic mutation set PMID:21179023
- LCB4: null, systematic mutation set PMID:21179023
- LDO16: null, systematic mutation set PMID:21179023
- LEO1: null, systematic mutation set PMID:21179023
- LGE1: null, systematic mutation set PMID:21179023
- LHP1: null, systematic mutation set PMID:21179023
- LHS1: null, systematic mutation set PMID:21179023
- LSM7: null, systematic mutation set PMID:21179023
- MAK3: null, systematic mutation set PMID:21179023
- MCM21: null, systematic mutation set PMID:21179023
- MET18: null, systematic mutation set PMID:21179023
- MGA2 (Mga2p): null, systematic mutation set PMID:21179023
- MKK1: null, systematic mutation set PMID:21179023
- MMS1: null, systematic mutation set PMID:21179023
- MMS4: null, systematic mutation set PMID:21179023
- MNN10: null, systematic mutation set PMID:21179023
- MOG1: null, systematic mutation set PMID:21179023
- MON2: null, systematic mutation set PMID:21179023
- MSI1 (Msi1p): null, systematic mutation set PMID:21179023
- NAM7: null, systematic mutation set PMID:21179023
- NCL1: null, systematic mutation set PMID:21179023
- NEW1: null, systematic mutation set PMID:21179023
- NHP6A: null, systematic mutation set PMID:21179023
- NMD2 (Nmd2p): null, systematic mutation set PMID:21179023
- NPR1 (serine/threonine protein kinase NPR1): null, systematic mutation set PMID:21179023
- NUP188: null, systematic mutation set PMID:21179023
- NVJ2: null, classical genetics PMID:22250200
- OST3: null, systematic mutation set PMID:21179023
- OST6: null, systematic mutation set PMID:21179023
- PAC2: null, systematic mutation set PMID:21179023
- PAN3: null, systematic mutation set PMID:21179023
- PBP1: null, systematic mutation set PMID:21179023
- PBS2: null, systematic mutation set PMID:21179023
- PDA1: null, systematic mutation set PMID:21179023
- PEF1: null, systematic mutation set PMID:21179023
- PEP8: null, systematic mutation set PMID:21179023
- PER1: null, systematic mutation set PMID:21179023
- PHO80: null, systematic mutation set PMID:21179023
- PMT1: null, systematic mutation set PMID:21179023
- PMT2: null, systematic mutation set PMID:21179023
- PMT3: null, systematic mutation set PMID:21179023
- PPZ1: null, systematic mutation set PMID:21179023
- PSK2: null, systematic mutation set PMID:21179023
- PSP1: null, systematic mutation set PMID:21179023
- PSP2: null, systematic mutation set PMID:21179023
- PSY3: null, systematic mutation set PMID:21179023
- PTK2: null, systematic mutation set PMID:21179023
- PTP3: null, systematic mutation set PMID:21179023
- PUB1: null, systematic mutation set PMID:21179023
- PUF4: null, systematic mutation set PMID:21179023
- RAD14: null, systematic mutation set PMID:21179023
- RAD24: null, systematic mutation set PMID:21179023
- RAD27: null, systematic mutation set PMID:21179023
- RAD52: null, systematic mutation set PMID:21179023
- RAD9: null, systematic mutation set PMID:21179023
- RER1: null, systematic mutation set PMID:21179023
- REV3: null, systematic mutation set PMID:21179023
- REV7: null, systematic mutation set PMID:21179023
- RIC1: null, systematic mutation set PMID:21179023
- RIM101: null, systematic mutation set PMID:21179023
- RIM21: null, systematic mutation set PMID:21179023
- RPA14: null, systematic mutation set PMID:21179023
- RPN10: null, systematic mutation set PMID:21179023
- RRP8: null, systematic mutation set PMID:21179023
- RTG1: null, systematic mutation set PMID:21179023
- RTG3 (Rtg3p): null, systematic mutation set PMID:21179023
- RTK1: null, systematic mutation set PMID:21179023
- RTT101: null, systematic mutation set PMID:21179023
- RTT107: null, systematic mutation set PMID:21179023
- RTT109: null, systematic mutation set PMID:21179023
- SAE2: null, systematic mutation set PMID:21179023
- SAK1: null, systematic mutation set PMID:21179023
- SAP155: null, systematic mutation set PMID:21179023
- SAP185: null, systematic mutation set PMID:21179023
- SAP190: null, systematic mutation set PMID:21179023
- SAS5: null, systematic mutation set PMID:21179023
- SCJ1: null, systematic mutation set PMID:21179023
- SCS2: null, systematic mutation set PMID:21179023
- SDC1: null, systematic mutation set PMID:21179023
- SET3: null, systematic mutation set PMID:21179023
- SET5: null, systematic mutation set PMID:21179023
- SIN4: null, systematic mutation set PMID:21179023
- SIP1 (Sip1p): null, systematic mutation set PMID:21179023
- SIS2: null, systematic mutation set PMID:21179023
- SKI8: null, systematic mutation set PMID:21179023
- SKN7 (kinase-regulated stress-responsive transcription factor SKN7): null, systematic mutation set PMID:21179023
- SLG1: null, systematic mutation set PMID:21179023
- SLM3: null, systematic mutation set PMID:21179023
- SND3: null, systematic mutation set PMID:21179023
- SNF1: null, systematic mutation set PMID:21179023
- SNT1: null, systematic mutation set PMID:21179023
- SNU66: null, systematic mutation set PMID:21179023
- SPT2: null, systematic mutation set PMID:21179023
- SPT23 (Spt23p): null, systematic mutation set PMID:21179023
- SRC1: null, systematic mutation set PMID:21179023
- SRP40: null, systematic mutation set PMID:21179023
- SSH1: null, systematic mutation set PMID:21179023
- SSK1: null, systematic mutation set PMID:21179023
- SSK2 (mitogen-activated protein kinase kinase kinase SSK2): null, systematic mutation set PMID:21179023
- STE24: null, systematic mutation set PMID:21179023
- STP4: null, systematic mutation set PMID:21179023
- SUM1: null, systematic mutation set PMID:21179023
- SUR1: null, systematic mutation set PMID:21179023
- SUR2: null, systematic mutation set PMID:21179023
- SWC3: null, systematic mutation set PMID:21179023
- SWI3: null, systematic mutation set PMID:21179023
- SWI5: null, systematic mutation set PMID:21179023
- SYS1: null, systematic mutation set PMID:21179023
- THI6: null, systematic mutation set PMID:21179023
- THR1: null, systematic mutation set PMID:21179023
- TIM13: null, systematic mutation set PMID:21179023
- TLG2: null, systematic mutation set PMID:21179023
- TOP1: null, systematic mutation set PMID:21179023
- TOR1 (phosphatidylinositol kinase-related protein kinase TOR1): null, systematic mutation set PMID:21179023
- TPM2: null, systematic mutation set PMID:21179023
- TPO1: null, classical genetics PMID:11342098
- TRM1: null, systematic mutation set PMID:21179023
- TUB3: null, systematic mutation set PMID:21179023
- UBA4: null, systematic mutation set PMID:21179023
- UBC7: null, systematic mutation set PMID:21179023
- UBC8: null, systematic mutation set PMID:21179023
- UBP3: null, systematic mutation set PMID:21179023
- UBX2: null, systematic mutation set PMID:21179023
- UBX7: null, systematic mutation set PMID:21179023
- USA1: null, systematic mutation set PMID:21179023
- VAC14: null, systematic mutation set PMID:21179023
- VHR2: null, classical genetics PMID:11342098
- VID22: null, systematic mutation set PMID:21179023
- VIK1: null, systematic mutation set PMID:21179023
- VIP1: null, systematic mutation set PMID:21179023
- VPS21: null, systematic mutation set PMID:21179023
- VPS53: null, systematic mutation set PMID:21179023
- VPS8: null, systematic mutation set PMID:21179023
- VPS9: null, systematic mutation set PMID:21179023
- WHI5: null, systematic mutation set PMID:21179023
- XRN1: null, systematic mutation set PMID:21179023
- YAP1: null, systematic mutation set PMID:21179023
- YFT2: null, classical genetics PMID:22927826
- YKU70: null, systematic mutation set PMID:21179023
- YML119W: null, systematic mutation set PMID:21179023

Parent terms: is a resistance to chemicals: increased
